# abnormally incomplete closure of proctodeum

Organism: Xenopus tropicalis
Source: Xenbase phenotype annotations

Abnormal(ly) closure incomplete of proctodeum (Temporary definition).

Genes whose perturbation gives this phenotype (1):
- hmgb3 (high mobility group box 3): morpholino injection PMID:14745953

Identifier: XPO:0115494
